autosomal dominant hyper-IgE syndrome 1 with recurrent infections
Mus musculus, Alliance of Genome Resources disease annotations

A hyper IgE syndrome that has material basis in heterozygous mutation in the STAT3 gene on chromosome 17q21.

Identifier: DOID:3261
Synonyms: autosomal dominant HIES; Buckley syndrome; HIES1; hyper IgE recurrent infection syndrome 1; hyper-IgE recurrent infection syndrome 1, autosomal dominant; hyper-IgE recurrent infection syndrome, autosomal dominant
Parent terms: is a autosomal dominant disease; is a hyper IgE syndrome
Evidence codes: IEA electronic annotation; TAS traceable author statement

Associated genes (2):
- Stat3 (signal transducer and activator of transcription 3): implicated via orthology, IEA based on STAT3 (Hsa) | implicated, TAS (Tg(Stat3*)9199Alau) PMID:24632714
- Il4ra (interleukin 4 receptor, alpha): implicated via orthology, IEA based on IL4R (Hsa)
